Malignant neoplasm of fallopian tube
Homo sapiens, DisGeNET, all sources

UMLS: C0153579
Class: Neoplastic Process

Score 0.1 to 0.3 (2):
BRCA1 BRCA2

Score below 0.1, mostly text-mined (8):
- MUC16 (mucin 16, cell surface associated)
- ATM (ATM serine/threonine kinase)
- BARD1 (BRCA1 associated RING domain 1)
- EGFR (epidermal growth factor receptor)
- IDO1 (indoleamine 2,3-dioxygenase 1)
- NF2 (NF2, moesin-ezrin-radixin like (MERLIN) tumor suppressor)
- TP53 (tumor protein p53)
- DNAI7 (dynein axonemal intermediate chain 7)
